# extracellular region

Organism: Danio rerio
Source: Gene Ontology annotations
Aspect: cellular component
Evidence codes: EXP inferred from experiment; IBA biological aspect of ancestor; IC inferred by curator; IDA direct assay; IEA electronic annotation; ISS sequence or structural similarity; NAS non-traceable author statement; TAS traceable author statement

The space external to the outermost structure of a cell. For cells without external protective or external encapsulating structures this refers to space outside of the plasma membrane. This term covers the host cell environment outside an intracellular parasite.

Genes annotated directly (27):
- ctslb (cathepsin Lb): is active in, IBA | located in, IDA PMID:11748832
- fstl1a (follistatin like 1a): located in, IDA PMID:11748832; IEA
- apoeb (apolipoprotein Eb): located in, IEA; ISS
- fgf8a (fibroblast growth factor 8a): is active in, IBA | located in, IDA PMID:15498491; ISS; IEA
- apoa1a (apolipoprotein A1a): located in, IDA PMID:11748832; IEA; ISS
- scube2 (signal peptide, CUB domain, EGF-like 2): is active in, IBA | located in, IDA PMID:16626681; IEA; ISS PMID:15660164
- fgf3 (fibroblast growth factor 3): is active in, IBA | located in, IDA PMID:8622866; IEA
- he1.2 (hatching enzyme 1, tandem dupliate 2): is active in, IBA | located in, EXP PMID:19021768; IEA
- leg1.2 (liver-enriched gene 1, tandem duplicate 2): is active in, IBA | located in, EXP PMID:21857963; IDA PMID:21857963; IEA
- fsta (follistatin a): is active in, IBA | located in, NAS PMID:9882485
- selenop (selenoprotein P): is active in, IBA | located in, IDA PMID:11168591; IEA
- igfbp2b (insulin like growth factor binding protein 2b): is active in, IBA | located in, IC PMID:19081843; IEA; ISS
- leg1.1 (liver-enriched gene 1, tandem duplicate 1): is active in, IBA | located in, EXP PMID:21857963; IDA PMID:21857963; IEA
- col4a5 (collagen type IV alpha 5 chain): located in, TAS; IEA
- ecrg4b (ECRG4 augurin precursor b): is active in, IBA | located in, ISS; IEA; ISS (produced by choroid plexus epithelial cell) PMID:21349154
- tll1 (tolloid-like 1): is active in, IBA | located in, NAS PMID:10375503
- apela (apelin receptor early endogenous ligand): located in, IDA PMID:24407481; ISS; IEA
- dhh (desert hedgehog signaling molecule): is active in, ISS | located in, IEA
- mstnb (myostatin b): is active in, IBA | located in, NAS PMID:15042708; IEA
- spon1b (spondin 1b): located in, IDA PMID:9441663
- vegfaa (vascular endothelial growth factor Aa): is active in, IBA | located in, NAS PMID:11578859; IEA
- spx (spexin hormone): located in, ISS; IEA; ISS (produced by pancreatic endocrine cell) PMID:17284679
- hsp90ab1 (heat shock protein 90 alpha family class B member 1): located in, ISS
- igf1 (insulin like growth factor 1): located in, NAS PMID:15797461; IEA
- ecrg4a (ECRG4 augurin precursor a): is active in, IBA | located in, ISS; IEA; ISS (produced by choroid plexus epithelial cell) PMID:21349154
- thbs4b (thrombospondin 4b): located in, NAS PMID:12592708; IEA; ISS
- ifnu (class II cytokine, IFN-u): located in, IC PMID:35194032; IEA

Genes annotated directly: is active in, IBA | located in, IEA; ISS (12):
- ada2a (adenosine deaminase 2a)
- draxina (dorsal inhibitory axon guidance protein a)
- gal (galanin and GMAP prepropeptide)
- gdf2 (growth differentiation factor 2)
- igfbp2a (insulin like growth factor binding protein 2a)
- pi15a (peptidase inhibitor 15a)
- wnt1 (wingless-type MMTV integration site family, member 1)
- wnt10a (wingless-type MMTV integration site family, member 10a)
- wnt10b (wingless-type MMTV integration site family, member 10b)
- wnt2 (wingless-type MMTV integration site family member 2)
- wnt5b (wingless-type MMTV integration site family, member 5b)
- wnt8a (wingless-type MMTV integration site family, member 8a)

Genes annotated directly: located in, IEA (575):
c3a.1 dnaaf2 nrtn epd c3a.6 myo1d aebp1a cel.1 col5a3b a2m2h sst1.1 serpind1 qrfp il15l crim1 ntn2 fgf12a ccl34b.8 adamtsl3 fgl1b tgfbr3 dnah6 dpt col4a1 si:ch211-136a13.1
serpine2 fgfbp2a vwa10.1 col4a4 c3a.5 bag6l sdf2l1 spink2.7 ttr stc2b si:dkey-202e22.2 apold1b cd44a ccl19a.2 ccdc40 il11a angptl2b pdgfd cbln9 serpinb1 cd248b qpctla serpina7 hspa4l nppc
odad3 hsd11b1la wnt5a si:dkey-33m11.8 vip ccl38a.3 apold1a ccl36.1 ecm1a rln3b itih2 negaly6 serpine1 a2m1 gc zgc:113531 lipib prg4a itih3b.2 adamtsl4 apoda.2 itih6 si:dkey-33m11.7 chid1 col28a2b
endou si:dkey-14d8.7 ndp tnfsf13 muc5.3 wu:fb58h05 igfbp7 c3b.2 nxph1 ush2a ccl39.6 msmp1 pcdh12 thbs1a spink2.10 matn3a odam il10 scg3 pdgfrl ncanb si:ch211-267e7.3 serping1 smpd5 egf
angptl1b saa apoa4a itih3a.2 cd9b lrrc23 ttc16 il17c cyb5d2 alkal2a lepb tnn thbs3b apobb.1 urp1 angpt4 gdf10b dand5 pamr1b galnt2 ccl39.2 a2m3b cd109 angptl3 coch
afp4b tmem218 comp hhipl1 il16 cxcl-c13b ifi35 nrg3b admp igf3 sfrp2l c1s.2 pdyn crlf1b b3gat1b zmp:0000001127 lgals3bp.3 prok2 spink2.5 matn1 si:ch211-157b11.8 nts si:ch1073-376c22.1 si:ch211-285c6.3 si:ch73-196i15.3
itih3a.1 ccl25a si:ch211-285c6.2 thbs2a si:ch211-215k15.4 spink2.9 si:dkey-102g19.3 gpx3 mfap4.4 crispld1a fn1a omc12 dipk2b hpse cxcl13 fgl1 srpx2 c4b c1qbp insl5b omc7 tmx1 nxph2a apoba ifnphi1
htra4 cpamd8 st3gal1l cfap298 prf1.8 fgf12b lgi3 apoda.1 ide si:ch211-203k16.3 cbln1 prss59.2 ccl32b.3 si:ch211-221n20.8 cxcl11.4 il17a/f2 serpinh1b pxdn ift54 epdl1 tnfrsf1b cbln7 mbl2 gaa si:ch73-52e5.2
zgc:171592 col4a3 vipb si:ch73-237c6.1 ahsgb ecm1b mtcl2 si:dkey-21e2.11 adgrf6 a2m3a ift57 zgc:174259 cart1 si:ch211-217i17.1 pla2g1b gpc1b si:ch211-131k2.2 timp4.1 apoa1b nrg3a prf1.3 prf1.5 si:ch211-76l23.7 sema6ca ncana
gle1 ifnphi3 tnca sost drc4 mtcl3b apobb.2 htra1b tecta si:dkeyp-67f1.2 enpp2l xylt2 crp7 fgfbp1a col4a6 apoc1 vstm2la mbtps1 pgfb gzm3 c3b.1 ofd1 wnt4b f2 col11a1a
pcolce2a a2m2c slit2 enpp2 ccl38a.4 spink2.8 c7bl vegfab cfb htra3b thbs2b ntn4 crp1 il1b igfals ruvbl1 entpd5a il12bb dnah9l il17a/f1 il4i1 c5 clec11a stm nxpe3
zgc:101783 si:ch211-212c13.8 nucb2a fbln1 spink2.11 penka sema3fb spink2.4 tub adamtsl7 mtcl1 tncb si:ch73-122k23.1 cep70 heg1 lepa ccl38a.5 lipcb cd9a alkal2b bpifcl ift88 luzp2 mfap4.13 vwa7
st6gal1 entpd5b ace2 cd44b grnb cart3 ccl34b.1 comta cfap53 sst5 grna.2 creld2 ccl20a.4 si:ch1073-280e3.1 acana cel.2 thpo ada2b hgfac thbs4a sftpba cfp uts2a hpxb ccdc39
comtb lgals3b scg5 col28a2a ism2a fgf13b si:dkey-78l4.8 si:ch211-106h11.3 serpinh2 megf6b proca1 qpctlb col6a3 muc5d a2m2f lgals3bp.1 anos1a col5a1 nicol1 cemip npb abcb6b timp4.2 adamtsl5 corin
nampt2 adgrb2 il2 ly6m4 anos1b spink4 si:ch73-105b23.6 psap scg2a ndnfl b3gat1a sftpbb apol pla2g12b cbln18 il12ba matn4 si:dkey-238d18.3 nampt1 si:dkey-21p1.3 cxcl11.1 sorl1 si:cabz01007807.1 fgfbp1b si:dkey-21e2.14
angptl4 a2m2d vasna ccl33.2 col11a2 pdzd2 LOC563017 clcf1 timp2b asah2 zgc:77929 muc2.1 ntn5 col5a2b htra1a epdl2 ccn5 smtlb rpgrb a2m3f zmp:0000000760 fshb slc35h1 otogl cxl34c
thbs1b msmb prg4b ruvbl2 a2m3h zgc:175135 apoa4b.2 prss12 arhgef11 hmgb2a avd cbln13 muc5.2 ccl27a dnaaf11 f8 c3a.3 si:dkey-192d15.2 naxe poc1b edn3b si:ch211-197l9.2 fbln2 abhd15a ntd5
spp2 st3gal1 prf1.9 paplna ucn1 asip1 vcana dpp7 spink2.1 ldlra ldlrb col5a2a muc5.7 mfap5 nxph2b msmbl prrg2 cxcl11.8 pappaa adgre5b.1 ly6m5 il20 b2ml spaw ccl33.3
ccl20l fibina fibinb il17d ism2b cfi uts2b prf1.7 ccl34b.4 rfx3 olfm4.1 rnasel3 hbegfb si:ch73-226l13.2 pnoca nrg2b lhb itih5 nxph4 cxcl18a.1 pla2g3 fndc5a fgfbp3 crp5 umodl1
insb wnt7bb kazald2 cpxm1b mgat4a pamr1a cpxm2 ccl25b nrg2a cxcl11.7 timp4.3 ccl38.1 apoc2 sst6.1 si:ch73-330k17.3 vstm2lb st3gal2 abcb6a gdf5 hmcn2 alkal1 si:ch73-127m5.1 apcs ism1 loxl5b
fstl1b si:dkey-220k22.1 prss23 ccbe1 ccl19b muc5.1 cbln10 qpct si:ch211-51a6.2 si:dkey-49n23.1 masp1 b2m ly6m6 cep131 mfap4.3 slit3 ippk vtnb crp2 fgf13a si:ch1073-406l10.2 bdnf ccdc57 a2m2b f7i
bcan sfrp1a si:ch211-191i18.4 nucb1 clu dnah9 col4a2 cxcl11.3 otog trh acanb bglap mfap4.5 c1qtnf4 olfm4l2 ly6m2 dhrs7cb enox1 bmp7b fgf11b igfbp6a a2m2a cxcl11.6 adamts13 galnt1
vwa10.2 spink2.3 col7a1l apol1 sspo serpinb1l2 cnpy4 bmp10l enox2 chia.6 pth2 vwa2 sema3b hhipl2 ifi30b grem2a megf6a col7a1 gphb5 fga spink2.2 scg2b loxl5a foxj1a si:ch211-195b11.3

Genes annotated directly: is active in, IBA | located in, ISS; IEA (16):
c1qtnf12, colec11, fgf16, fgf1a, fndc5b, gdnfa, ihhb, lipia, loxl3a, loxl3b, metrnla, nell2a, ngfb, otomp, rspo1, rspo3

Genes annotated directly: located in, ISS; IEA (18):
agr2, apln, arsk, calua, calub, gatd1, hpxa, ifi30a, ndnf, notum1a, notum2, npc2.1, pm20d1.1, pm20d1.2, svbp, svep1, tsku, ybx1

Genes annotated directly: is active in, IBA | located in, IEA (211):
ache, adgrl1.1, adm2b, adma, admb, agrp, ahsga, apom, artna, bglapl, bmp1b, bmp8a, btc, c1ql4l, c1qtnf13, c4, c6.1, c6.2, c7a, c7b, c8b, c9, ca6, calca, cbln11,
cbln12, cbln14, cbln17, cbln20, cbln5, cbln6, ccka, ccn1, ccn1l2, cela1.1, cela1.2, cela1.3, chga, chrd, cpa2, cpb1, cpxm1a, creg1, crispld1b, crispld2, cxcl8a, cxcl8b.1, dkk1a, draxinb, edn2,
ela2, epoa, epob, f10, f7l, f9bl, fam3c, fetub, fgf17, fgf19, fgf8b, flrt3, fndc4a, fndc4b, fstl4, gall, gcga, gcgb, gdf10a, gdf15, gdf3, gdf6a, gdf6b, gdf7, gdnfb,
gldn, glipr1a, glipr2, gnrh3, grem1b, grna, grp, gzm3.2, habp2, hamp, hbl2, hgfa, ifng1r, igfbp5b, igfbp6b, im:7150988, inha, ins, kazald3, kcp, lcat, loxl4, lpl2a, masp2, meltf,
mep1bb, metrn, metrnlb, nbl1, ngfa, nmba, nog1, nog2, nog3, nppa, nppb, npy, nrg1, ntf3, olfm1a, olfm1b, olfm2a, olfm2b, olfm3b, olfm4.2, olfml2a, olfml2ba, olfml2bb, olfml3a, olfml3b,
olmf4l1, omc3, omc4, oxt, pappab, pcsk9, pdgfaa, pdgfc, pi15b, pkdccb, pla1a, plat, plg, pomcb, procb, proza, prozb, pth4, pyya, pyyb, qsox1, r3hdml, rnaset2, scube1, scube3,
selenop2, sema3aa, sema3ab, sema3c, sema3d, sema3e, serpina10b, serpina1l, serpinb1l1, serpinb1l4, serpine3, serpinf2a, sfrp2, si:ch1073-184j22.1, si:ch211-142d6.2, si:ch211-186e20.7, si:ch211-194m7.4, si:ch211-194m7.5, si:ch211-194m7.8, si:ch211-202p1.5, si:ch211-262h13.5, si:dkey-21e2.7, si:dkey-283b1.7, si:dkey-78l4.10, si:dkey-78l4.2,
si:dkey-78l4.6, si:dkeyp-110c7.4, si:dkeyp-74b6.2, smpd1, smpdl3a, smpdl3b, sostdc1b, sst1.2, sst6.2, swift, tcn2, tfa, tfpia, tfpil, tgfa, tgfb1b, tgfb3, tgfb5, tnfb, twsg1a, twsg1b, vwc2l, wfdc1, wfdc2, wfikkn1,
wif1, wnt11f2, wnt16, wnt4, wnt6a, wnt6b, wnt7ab, wnt7ba, zgc:171509, zgc:174260, zmp:0000001088

Genes annotated directly: is active in, IBA (163):
ace, adam15, aggf1, agrn, angptl8, anpeplb, apof, aspn, bgnb, c1ql1, c1ql1l2, c1ql2, c1ql3a, c1ql4a, c1qtnf2, c1qtnf6a, c1qtnf9, ccdc3a, chgb, cilp, cilp2, ckba, ckma, clec3a, clec3ba,
clec3bb, colec10, cpa6, cpb2, cpdb, cpo, csmd3b, cst3, cts12, ctsla, ctslb.4, ctss1, ctss2.2, cubn, edil3a, edil3b, ela3l, enpep, epgn, fam151a, fam151b, fam174c, fam20ca, fam20cb, fcgbp,
flrt1a, flrt2, fzd9a, glipr1b, gpc3, gpc5c, gsna, gusb, gzm3.3, gzm3.4, gzma, hce2l1, hce2l2, hist2h2l, kera, kng1, loxl2a, loxl2b, lplb, lum, lygl2, mcamb, mep1ba, mhc1lba, mhc1lda,
mhc1lga, mhc1lja, mhc1lla, mmp11a, mmp11b, mmp13b, mmp15b, mmp16b, mmp17a, mmp17b, mmp20a, mmp23ba, mmp24, mmp25a, mmp25b, moxd1, moxd1l, mpx, nell2b, nell3, nid2a, npepps, npsn, ntf4, oit3,
omd, ostn, pam, pappa2, pdgfbb, pglyrp6, ppt2a.1, ppt2a.3, ptx3a, ptx3b, qsox2, s100a11, s100u, s100w, sele, sema4d, sema4e, shha, shhb, si:ch211-105c13.3, si:ch211-150o23.3, si:ch211-158d24.4, si:ch211-226m16.2, si:ch211-229d2.5, si:ch211-246m6.5,
si:ch211-252f13.5, si:ch73-261i21.5, si:dkey-103g5.3, si:dkey-16l2.17, si:dkey-175g6.2, si:dkey-21e2.10, si:dkey-21e2.13, si:dkey-239b22.2, si:dkey-239j18.2, si:dkey-239j18.3, si:dkey-4p15.5, si:dkey-52p2.5, si:dkey-65b12.6, si:dkey-78l4.1, si:dkeyp-110a12.4, smoc1, spint2, sulf2a, tafa3a, tafa3b, tafa4a, tafa5a, tdgf1, tmeff1a, tmeff2a,
tmeff2b, tnfaip6, trhde.1, trhde.2, vmo1a, vmo1b, wu:fc23c09, xdh, zgc:110239, zgc:163030, zgc:163079, zpd, zpld1b

Further genes annotated to more specific terms (151):
mfap4.1, col19a1, col8a2, impg1a, gprc5ba, spock2, col6a1, emilin2a, zp2.6, si:ch211-241e1.3, plod1a, postnb, vwa1, mmp16a, si:ch211-180a12.2, frem1a, col8a1b, zp3.2, emilin2b, adamts6, adamts10, col18a1a, col9a3, ucmab, mfap4.6,
impg2a, creld1b, creld1a, lamc3, emid1, adamts18, zp2.3, mfap4.8, lamb1b, epyc, hapln1a, gpc5a, elnb, col15a1b, fbn2, adamts7, mfap4.11, gpc6b, chadlb, cmn, si:ch73-173h19.3, adamts15a, hapln1b, zmp:0000001145, eys,
zp2.1, ltbp4, impg2b, nid1a, si:ch73-14h1.2, si:ch211-158d24.2, tnxba, pear1, mfap4.7, lamb4, colec12, lamb2, smoc2, col14a1a, col12a1b, ccdc80l1, col9a2, si:ch211-51h9.6, col17a1a, si:dkey-251i10.2, si:ch211-39f2.3, hspg2, lama2, si:dkey-225n22.4, zp3d.2,
rbmx, fbn1, lamb3, reln, frrs1b, mmp19, zp2.5, adamts8a, lamc1, si:dkey-23k10.3, lamc2, col26a1, ccdc80l2, col17a1b, adamts14, zp3.1, mmp15a, col10a1a, col27a1b, si:dkey-234i14.3, si:zfos-1505d6.3, col6a4a, mfap4.14, adgrb3, lamb2l,
lama5, ltbp1, mfap4.10, hapln4, si:dkey-163f14.6, col16a1, ltbp3, lama3, sned1, mmp13a.2, scara3, si:ch211-196i2.1, adamts1, hmcn1, ognb, hpse2, mfap4.12, impg1b, frrs1a, elna, prom1a, col6a2, spock3, col12a1a, vit,
mmp13a.1, zgc:162608, ecm2, fras1, zp3c, chadla, megf11, angptl5, phospho1, emilin1a, mmrn2a, col9a1b, nid2b, znf711, col27a1a, si:dkey-32e6.6, cdh8, spock1, ccdc80, mmp21, postna, mmp20b, fbn3, mmp28, zp3a.1,
fibcd1a

Identifier: GO:0005576
Synonyms: extracellular
Parent terms: is a cellular anatomical structure
Child terms with annotated genes: external encapsulating structure (233); synaptic cleft (14); extracellular organelle (11); extracellular protein-containing complex (40)
